PMC6281221 F5
Homo sapiens, Enrichr library PFOCR Pathways 2023

Study: PMC6281221
Set type: genes read from a pathway figure of a published paper
Resource: https://pfocr.wikipathways.org/

Genes (23):
JUN, BRAF, RAF1, PPARA, GIP, FOS, GLI3, ARAP3, GHRL, ABCC4, VIP, VAV2, NPY, PAK1, SOX9, RYR2, BDNF, BAD, AMH, GLI1, HIP1, CFTR, TIAM1
